Relations of Homo sapiens KDM6A in curated interaction databases, through Pathway Commons

KDM6A interacts with ACTB (DIP) [PMID 19047629, 19433796]; AR (IntAct/DIP/BioGRID) [PMID 22722839, 33640491, 34585037, 35785414]; ARHGAP22 (BioGRID) [PMID 28514442, 33961781]; ASH2L (IntAct/DIP/BioGRID) [PMID 17178841, 17761849, 17825402, 19047629, 19433796, 20305087 and 7 more]; ASXL1 (DIP/BioGRID) [PMID 22722839, 29785026]; ASXL2 (BioGRID) [PMID 29785026]; ASXL3 (BioGRID) [PMID 29785026]; BAG2 (BioGRID) [PMID 33961781]; BAP1 (BioGRID) [PMID 29785026]; BOD1L1 (BioGRID) [PMID 24981860]; BRD4 (BioGRID) [PMID 32416067]; BUB3 (BioGRID) [PMID 24981860]; CFAP107 (BioGRID) [PMID 33961781]; CREBBP (BioGRID) [PMID 32238831]; CUL3 (BioGRID) [PMID 35563538]; CXXC1 (BioGRID) [PMID 24981860]; DPY30 (IntAct/DIP/BioGRID) [PMID 17178841, 19047629, 24981860, 29785026]; DYNLL2 (BioGRID) [PMID 33961781]; ELF4 (IntAct/BioGRID) [PMID 35140242]; ELF5 (IntAct/BioGRID) [PMID 35140242]; ELK3 (IntAct/BioGRID) [PMID 35140242]; EN1 (IntAct/BioGRID) [PMID 35140242]; ERG (IntAct/DIP/BioGRID) [PMID 22722839, 35140242]; ESR2 (BioGRID) [PMID 29509190]; ETS1 (IntAct/BioGRID) [PMID 35140242].
KDM6A interacts with ETV4 (IntAct/BioGRID) [PMID 35140242]; ETV5 (IntAct/BioGRID) [PMID 35140242]; EYA2 (IntAct/BioGRID) [PMID 27880917]; EZH2 (BioGRID) [PMID 27634302]; FBXW7 (BioGRID) [PMID 32350066, 36395886]; FEV (IntAct/BioGRID) [PMID 35140242]; FHIP1B (IntAct) [PMID 34882091]; FOS (IntAct/BioGRID) [PMID 35140242]; FOXA1 (DIP/BioGRID) [PMID 22722839, 27926873]; FOXI1 (IntAct/BioGRID) [PMID 35140242]; FOXK1 (BioGRID) [PMID 29785026]; FOXK2 (BioGRID) [PMID 29785026]; FOXL1 (IntAct/BioGRID) [PMID 35140242]; GATA1 (IntAct/BioGRID) [PMID 35140242]; GATA2 (IntAct/BioGRID) [PMID 35140242]; GATA3 (IntAct/BioGRID) [PMID 35140242]; GATA4 (BioGRID) [PMID 22192413]; GCM1 (IntAct/BioGRID) [PMID 35140242]; GOLGA2 (IntAct/BioGRID) [PMID 29568061]; GRHL1 (IntAct) [PMID 35013237]; GSC2 (IntAct/BioGRID) [PMID 32296183]; H3-4 (BioGRID) [PMID 17761849]; H3C1 (BioGRID) [PMID 17713478, 34269483]; H3C10 (BioGRID) [PMID 17713478, 34269483]; H3C11 (BioGRID) [PMID 17713478, 34269483].
KDM6A interacts with H3C12 (BioGRID) [PMID 17713478, 34269483]; H3C13 (BioGRID) [PMID 21575637]; H3C14 (BioGRID) [PMID 21575637]; H3C15 (BioGRID) [PMID 21575637]; H3C2 (BioGRID) [PMID 17713478, 34269483]; H3C3 (BioGRID) [PMID 17713478, 34269483]; H3C4 (BioGRID) [PMID 17713478, 34269483]; H3C6 (BioGRID) [PMID 17713478, 34269483]; H3C7 (BioGRID) [PMID 17713478, 34269483]; H3C8 (BioGRID) [PMID 17713478, 34269483]; H4C1 (BioGRID) [PMID 30804502]; H4C11 (BioGRID) [PMID 30804502]; H4C12 (BioGRID) [PMID 30804502]; H4C13 (BioGRID) [PMID 30804502]; H4C14 (BioGRID) [PMID 30804502]; H4C15 (BioGRID) [PMID 30804502]; H4C16 (BioGRID) [PMID 30804502]; H4C2 (BioGRID) [PMID 30804502]; H4C3 (BioGRID) [PMID 30804502]; H4C4 (BioGRID) [PMID 30804502]; H4C5 (BioGRID) [PMID 30804502]; H4C6 (BioGRID) [PMID 30804502]; H4C8 (BioGRID) [PMID 30804502]; H4C9 (BioGRID) [PMID 30804502]; HCFC1 (BioGRID) [PMID 24981860].
KDM6A interacts with HCFC2 (BioGRID) [PMID 24981860]; HNF1A (IntAct/BioGRID) [PMID 35140242]; HNF1B (IntAct/BioGRID) [PMID 35140242]; HNF4A (IntAct/BioGRID) [PMID 35140242]; HNRNPL (BioGRID) [PMID 28611215]; HUNK (IntAct) [PMID 35914814]; IRF4 (IntAct/BioGRID) [PMID 35140242]; IRF8 (IntAct/BioGRID) [PMID 35140242]; KANSL1 (BioGRID) [PMID 24981860]; KANSL2 (BioGRID) [PMID 24981860]; KANSL3 (BioGRID) [PMID 24981860]; KAT14 (BioGRID) [PMID 24981860]; KAT6A (BioGRID) [PMID 29785026]; KAT8 (BioGRID) [PMID 24981860]; KLF15 (IntAct/BioGRID) [PMID 35140242]; KLF16 (IntAct/BioGRID) [PMID 35140242]; KLF3 (IntAct/BioGRID) [PMID 35140242]; KLF4 (IntAct/DIP/BioGRID) [PMID 22801502, 35140242]; KLF5 (IntAct/BioGRID) [PMID 35140242]; KMT2A (DIP/BioGRID) [PMID 22722839, 24981860]; KMT2B (DIP/BioGRID) [PMID 19047629, 19433796, 24981860]; KMT2C (IntAct/DIP/BioGRID) [PMID 17761849, 19047629, 19433796, 24981860, 29785026]; KMT2D (IntAct/DIP/BioGRID) [PMID 17178841, 17761849, 22722839, 24491801, 24981860, 29785026 and 1 more]; LHX1 (IntAct/BioGRID) [PMID 35140242]; LHX2 (IntAct/BioGRID) [PMID 35140242].
KDM6A interacts with LHX3 (IntAct/BioGRID) [PMID 35140242]; LHX4 (IntAct/BioGRID) [PMID 35140242]; MAFA (BioGRID) [PMID 26180087]; MAFB (BioGRID) [PMID 26180087]; MAPT (IntAct) [PMID 35063084]; MATR3 (IntAct) [PMID 17178841]; MBIP (BioGRID) [PMID 24981860]; MCRS1 (BioGRID) [PMID 24981860]; MEN1 (BioGRID) [PMID 24981860]; MEOX2 (BioGRID) [PMID 32296183]; MTDH (BioGRID) [PMID 22199357]; MYOD1 (IntAct/BioGRID) [PMID 35140242]; N4BP2 (BioGRID) [PMID 17761849]; NCOA6 (IntAct/DIP/BioGRID) [PMID 17178841, 17761849, 19047629, 19433796, 24981860, 29785026]; NFIA (IntAct/BioGRID) [PMID 35140242]; NFIB (IntAct/BioGRID) [PMID 35140242]; NFIC (IntAct/BioGRID) [PMID 35140242]; NFIX (IntAct/BioGRID) [PMID 35140242]; NHLH1 (IntAct/BioGRID) [PMID 35140242]; NKX2-5 (BioGRID) [PMID 22192413]; NR3C1 (BioGRID) [PMID 31182584]; OGT (BioGRID) [PMID 29785026]; PAGR1 (IntAct/BioGRID) [PMID 17178841, 17500065, 23508102, 24981860, 33961781]; PAX2 (IntAct/BioGRID) [PMID 35140242]; PAX6 (IntAct/BioGRID) [PMID 35140242].
KDM6A interacts with PAX7 (IntAct/BioGRID) [PMID 35140242]; PAX8 (IntAct/BioGRID) [PMID 35140242]; PAX9 (IntAct/BioGRID) [PMID 35140242]; PAXIP1 (IntAct/DIP/BioGRID) [PMID 17178841, 17500065, 17761849, 17925232, 19047629, 19433796 and 2 more]; PHGDH (BioGRID) [PMID 35788583]; PLEKHA4 (BioGRID) [PMID 31091453]; POU5F1 (IntAct/DIP) [PMID 22801502]; PPARG (IntAct/BioGRID) [PMID 35140242]; PPP6R3 (BioGRID) [PMID 17761849]; PROSER1 (BioGRID) [PMID 17761849]; PRSS1 (IntAct/BioGRID) [PMID 24981860]; RBBP5 (IntAct/DIP/BioGRID) [PMID 17178841, 17500065, 17761849, 17825402, 19047629, 19433796 and 5 more]; RERE (BioGRID) [PMID 24981860]; RNF114 (BioGRID) [PMID 35788583]; RNF2 (BioGRID) [PMID 26450788]; RSPH1 (IntAct) [PMID 35914814]; S100A2 (BioGRID) [PMID 33961781]; SETD1A (BioGRID) [PMID 24981860]; SETD1B (BioGRID) [PMID 24981860]; SIX4 (IntAct) [PMID 20300060]; SMAD9 (BIND/IntAct/BioGRID/HPRD) [PMID 15231748]; SMARCA4 (BioGRID) [PMID 22192413]; SOX10 (IntAct/BioGRID) [PMID 35140242]; SOX15 (IntAct/BioGRID) [PMID 35140242]; SOX17 (IntAct/BioGRID) [PMID 35140242].
KDM6A interacts with SOX2 (IntAct/DIP/BioGRID) [PMID 22801502, 28794006, 35140242]; SOX7 (IntAct) [PMID 35016035]; SOX9 (IntAct/BioGRID) [PMID 35140242]; SP7 (IntAct/BioGRID) [PMID 35140242]; SRF (BioGRID) [PMID 22192413]; SUZ12 (BioGRID) [PMID 27634302]; TBR1 (IntAct/BioGRID) [PMID 35140242]; TBX5 (BioGRID) [PMID 22192413]; TBXT (IntAct/BioGRID) [PMID 35140242]; TEAD1 (IntAct/BioGRID) [PMID 35140242]; TIPARP (BioGRID) [PMID 35439318]; TLE1 (BioGRID/HPRD) [PMID 9854018]; TLX1 (IntAct/BioGRID) [PMID 35140242]; TLX3 (IntAct/BioGRID) [PMID 35140242]; TP53 (BioGRID) [PMID 24078252]; TP53BP1 (DIP) [PMID 19433796]; TUBA1B (IntAct/BioGRID) [PMID 24981860]; UTY (DIP) [PMID 19047629, 19433796]; VIRMA (BioGRID) [PMID 29507755]; WDR5 (IntAct/DIP/BioGRID) [PMID 17178841, 17761849, 17825402, 19047629, 19433796, 24981860 and 5 more]; WDR82 (BioGRID) [PMID 20516061, 24981860]; YEATS2 (BioGRID) [PMID 24981860]; ZNF281 (BioGRID) [PMID 17761849]; ZZZ3 (BioGRID) [PMID 24981860].
KDM6A is affected by zinc(2+) (IntAct) [PMID 14681455, 17500065, 22266653, 23508102, 25998713, 26886794 and 1 more].
KDM6A is in a complex with ASH2L (IntAct/CORUM) [PMID 14681455, 17500065, 17761849, 22266653, 23508102, 25998713 and 2 more]; DPY30 (IntAct/CORUM) [PMID 14681455, 17500065, 22266653, 23508102, 25998713, 26886794 and 1 more]; KMT2B (CORUM) [PMID 17500065]; KMT2C (IntAct/CORUM) [PMID 14681455, 17500065, 17761849, 22266653, 23508102, 25998713 and 2 more]; KMT2D (IntAct/CORUM) [PMID 14681455, 17500065, 17761849, 22266653, 23508102, 25998713 and 2 more]; N4BP2 (CORUM) [PMID 17761849]; NCOA6 (IntAct/CORUM) [PMID 14681455, 17500065, 17761849, 22266653, 23508102, 25998713 and 2 more]; PAGR1 (IntAct/CORUM) [PMID 14681455, 17500065, 22266653, 23508102, 25998713, 26886794 and 1 more]; PAXIP1 (IntAct/CORUM) [PMID 14681455, 17500065, 17761849, 22266653, 23508102, 25998713 and 2 more]; PPP6R3 (CORUM) [PMID 17761849]; PROSER1 (CORUM) [PMID 17761849]; RBBP5 (IntAct/CORUM) [PMID 14681455, 17500065, 17761849, 22266653, 23508102, 25998713 and 2 more]; WDR5 (IntAct/CORUM) [PMID 14681455, 17500065, 17761849, 22266653, 23508102, 25998713 and 2 more]; ZNF281 (CORUM) [PMID 17761849].